GO term: cellular response to anoxia
Species: Escherichia coli K-12
Database: Gene Ontology annotations
Description: Any process that results in a change in state or activity of a cell (in terms of movement, secretion, enzyme production, gene expression, etc.) as a result of a stimulus indicating a decline in oxygen levels to trace amounts, <0.1%.
Identifier: GO:0071454
Synonyms: cellular response to anaerobic conditions; cellular response to anoxic stress
Parent terms: is a cellular response to stress; is a response to anoxia; is a cellular response to decreased oxygen levels
Aspect: biological process
Evidence codes: IDA direct assay; IMP mutant phenotype

Genes annotated directly (2):
- appA (periplasmic phosphoanhydride phosphatase/multiple inositol-polyphosphate phosphatase): acts upstream of or within, IDA PMID:6282821
- pdeF (cyclic di-GMP phosphodiesterase PdeF): acts upstream of or within, IMP PMID:20522491
